Organism: Homo sapiens
Source: Probes & Drugs

Targets (4):
- ACHE (acetylcholinesterase (Yt blood group)): biochemical pActivity 7.41
- BCHE (butyrylcholinesterase): biochemical pActivity 7.85
- SLC6A2 (solute carrier family 6 member 2): biochemical pActivity 5.16
- SLC6A4 (solute carrier family 6 member 4): biochemical pActivity 5.44

Compound: WAY-299089-A
